# Urinary excretion of sialylated oligosaccharides

Organism: Homo sapiens
Source: Human Phenotype Ontology gene annotations

Excretion of oligosaccharides conjugated to sialic acid in the urine.

Genes with this phenotype in their diseases (1):
- NEU1 (neuraminidase 1): Sialidosis type 1 (ORPHA:812, very frequent); sialidosis type 2 (OMIM:256550)

Identifier: HP:0012061
Synonyms: Increased urinary sialyloligosaccharides
Parent terms: is a Oligosacchariduria
